Organism: Homo sapiens
Source: miEAA, miRTarBase mature

microRNAs (39):
hsa-miR-548ah-5p, hsa-miR-548t-5p, hsa-miR-4504, hsa-miR-548n, hsa-miR-106a-5p, hsa-miR-7848-3p, hsa-miR-624-3p, hsa-miR-1255b-2-3p, hsa-miR-19a-3p, hsa-miR-3662, hsa-miR-20a-5p, hsa-miR-223-3p, hsa-miR-944, hsa-miR-651-3p, hsa-miR-4697-3p, hsa-miR-142-5p, hsa-miR-526b-3p, hsa-miR-935, hsa-miR-519d-3p, hsa-miR-580-3p, hsa-miR-5590-3p, hsa-miR-23b-3p, hsa-miR-106a-3p, hsa-miR-17-5p, hsa-miR-124-3p,
hsa-miR-3609, hsa-miR-549a-3p, hsa-miR-2681-5p, hsa-miR-3161, hsa-miR-4796-3p, hsa-miR-106b-5p, hsa-miR-548az-5p, hsa-miR-599, hsa-miR-93-5p, hsa-miR-7-5p, hsa-miR-19b-3p, hsa-miR-26b-5p, hsa-miR-1252-5p, hsa-miR-20b-5p

microRNA set: RRAS2
